Organism: Homo sapiens
Source: miEAA, NPInter mature

microRNAs (23):
hsa-miR-129-2-3p, hsa-miR-129-5p, hsa-miR-143-3p, hsa-miR-151a-3p, hsa-miR-152-3p, hsa-miR-16-1-3p, hsa-miR-186-3p, hsa-miR-195-3p, hsa-miR-199a-5p, hsa-miR-199b-5p, hsa-miR-224-5p, hsa-miR-300, hsa-miR-3129-5p, hsa-miR-335-3p, hsa-miR-361-3p, hsa-miR-369-3p, hsa-miR-372-3p, hsa-miR-381-3p, hsa-miR-4770, hsa-miR-485-3p, hsa-miR-520f-3p, hsa-miR-539-3p, hsa-miR-6088

microRNA set: SEC61G
